Disease: Autoinflammatory disorder
Species: Homo sapiens
Database: DisGeNET, curated associations
UMLS: C3860213
Class: Disease or Syndrome

Associated genes (35):
- MEFV (MEFV innate immunity regulator, pyrin): score 0.40; GENOMICS_ENGLAND; 1 papers
- NLRP3 (NLR family pyrin domain containing 3): score 0.40; GENOMICS_ENGLAND; 1 papers
- TNFRSF1A (TNF receptor superfamily member 1A): score 0.38; GENOMICS_ENGLAND; 1 papers
- NLRP12 (NLR family pyrin domain containing 12): score 0.36; GENOMICS_ENGLAND; 1 papers
- MVK (mevalonate kinase): score 0.34; GENOMICS_ENGLAND; 1 papers
- PSTPIP1 (proline-serine-threonine phosphatase interacting protein 1): score 0.34; GENOMICS_ENGLAND; 1 papers
- NOD2 (nucleotide binding oligomerization domain containing 2): score 0.33; GENOMICS_ENGLAND; 1 papers
- NLRP1 (NLR family pyrin domain containing 1): score 0.32; GENOMICS_ENGLAND; 1 papers
- SAMHD1 (SAM and HD domain containing deoxynucleoside triphosphate triphosphohydrolase 1): score 0.32; GENOMICS_ENGLAND; 1 papers
- NLRC4 (NLR family CARD domain containing 4): score 0.32; GENOMICS_ENGLAND; 1 papers
- ADAR (adenosine deaminase RNA specific): score 0.31; GENOMICS_ENGLAND; 1 papers
- IL1RN (interleukin 1 receptor antagonist): score 0.31; GENOMICS_ENGLAND; 1 papers
- PSMB8 (proteasome 20S subunit beta 8): score 0.31; GENOMICS_ENGLAND; 1 papers
- TREX1 (three prime repair exonuclease 1): score 0.31; GENOMICS_ENGLAND; 1 papers
- SLC29A3 (solute carrier family 29 member 3): score 0.31; GENOMICS_ENGLAND; 1 papers
- STING1 (stimulator of interferon response cGAMP interactor 1): score 0.31; GENOMICS_ENGLAND; 1 papers
- ACP5 (acid phosphatase 5, tartrate resistant): score 0.30; GENOMICS_ENGLAND; 1 papers
- COPA (coat protein complex I subunit alpha): score 0.30; GENOMICS_ENGLAND; 1 papers
- DNASE2 (deoxyribonuclease 2, lysosomal): score 0.30; GENOMICS_ENGLAND; 1 papers
- PLCG2 (phospholipase C gamma 2): score 0.30; GENOMICS_ENGLAND; 1 papers
- POLA1 (DNA polymerase alpha 1, catalytic subunit): score 0.30; GENOMICS_ENGLAND; 1 papers
- SH3BP2 (SH3 domain binding protein 2): score 0.30; GENOMICS_ENGLAND; 1 papers
- ADAM17 (ADAM metallopeptidase domain 17): score 0.30; GENOMICS_ENGLAND; 1 papers
- TNFAIP3 (TNF alpha induced protein 3): score 0.30; GENOMICS_ENGLAND; 1 papers
- LPIN2 (lipin 2): score 0.30; GENOMICS_ENGLAND; 1 papers
- RNASEH2A (ribonuclease H2 subunit A): score 0.30; GENOMICS_ENGLAND; 1 papers
- USP18 (ubiquitin specific peptidase 18): score 0.30; GENOMICS_ENGLAND; 1 papers
- IL36RN (interleukin 36 receptor antagonist): score 0.30; GENOMICS_ENGLAND; 1 papers
- ADA2 (adenosine deaminase 2): score 0.30; GENOMICS_ENGLAND; 1 papers
- IFIH1 (interferon induced with helicase C domain 1): score 0.30; GENOMICS_ENGLAND; 1 papers
- CARD14 (caspase recruitment domain family member 14): score 0.30; GENOMICS_ENGLAND; 1 papers
- RNASEH2B (ribonuclease H2 subunit B): score 0.30; GENOMICS_ENGLAND; 0 papers
- RNASEH2C (ribonuclease H2 subunit C): score 0.30; GENOMICS_ENGLAND; 1 papers
- OTULIN (OTU deubiquitinase with linear linkage specificity): score 0.30; GENOMICS_ENGLAND; 1 papers
- AP1S3 (adaptor related protein complex 1 subunit sigma 3): score 0.30; GENOMICS_ENGLAND; 0 papers
